nucleic acid metabolic process (GO:0090304)
Drosophila melanogaster, FlyEnrichr library GO Biological Process 2018

Set type: genes annotated to a Gene Ontology biological process

Genes (12):
btz, CG2021, CG44249, CG6171, eIF4E1, LSm1, Lsm12a, Marcal1, rad50, Sid, Snp, Ythdc1
